Organism: Bos taurus
Source: Gene Ontology annotations
Aspect: molecular function
Evidence codes: IEA electronic annotation

Genes annotated directly (2):
- PC (pyruvate carboxylase): enables, IEA
- HLCS (holocarboxylase synthetase): enables, IEA

GO term: biotin binding
Binding to biotin (cis-tetrahydro-2-oxothieno(3,4-d)imidazoline-4-valeric acid), the (+) enantiomer of which is very widely distributed in cells and serves as a carrier in a number of enzymatic beta-carboxylation reactions.
Identifier: GO:0009374
Synonyms: vitamin B7 binding; vitamin H binding
Parent terms: is a vitamin binding; is a monocarboxylic acid binding; is a heterocyclic compound binding; is a sulfur compound binding
